T60-Adrenal Female 1W
Rattus norvegicus, Enrichr library MoTrPAC 2023

Set type: genes responding to endurance training in rat tissues
Resource: https://motrpac-data.org/

Up-regulated or higher (24):
Casp3 Cdc27 Col4a4 Dnajb4 Dusp5 Eef1a1l1 Gdf10 Gpbp1 Gpc3 Herc4 Idi1 Lrif1 Naa15 Nap1l1 Omd Rps6 Sccpdh Slc41a2 Sorcs2 Tug1 Ube2d3 Ube2v2 Wasl Zfp52

Down-regulated or lower (8):
- Fam131a (family with sequence similarity 131, member A)
- Zfp84 (zinc finger protein 84)
- Rap1gap (Rap1 GTPase-activating protein)
- Nherf4 (NHERF family PDZ scaffold protein 4)
- Slc40a1 (solute carrier family 40 member 1)
- Apoa4 (apolipoprotein A4)
- LOC108348081
- Ucp1 (uncoupling protein 1)
